Gene set: adult retina
Species: Homo sapiens
Database: Harmonizome dataset HPM Cell Type and Tissue Protein Expression Profiles
Set type: cell type or tissue
Association: protein-cell type or tissue associations by differential expression of protein across tissues and cell types
Measurement: protein expression by mass spectrometry

High expression (768):
POTEB, NDUFAF5, NDUFAF4, NDUFS2, ATP6V0D1, NDUFS1, ARRB1, KBTBD11, GUK1, IFNG, DLG1, REEP5, ATP6V0C, POTEA, ATP6AP1, PURB, PYCR3, NFAT5, GSK3A, CPNE6, AKTIP, ISCA1, BPIFC, DNAJC5, MROH2A,
TARS1, SLC25A22, SLC25A23, UQCRC2, ICAM1, GPR75, COX4I1, NEFL, NLRP6, KIF14, C2CD2L, INPP5K, CRYZ, GNB5, GNB4, GNB1, GNB3, GNB2, MTRF1L, NPEPPS, NEFH, MARS1, AP2A2, GNA13, CUX1,
ICMT, OXR1, LLGL2, NACA2, KRT4, CDK5, CLIC5, CNPY2, MYO3B, PLEKHD1, RABGGTB, PCBP3, COG2, PLCB1, MYH15, NLRC4, ECI1, DHX9, FYB2, LRIT1, VMA21, AGL, BAG3, MAPK10, PSPC1,
SLC25A18, IMPDH1, POTEH, POTEG, PBXIP1, CNBD2, TARS3, PCDHGB7, PHC2, APOO, GBA2, ATP5F1D, PKLR, GRIA3, NDUFA11, UQCC1, POTEC, CLASP1, CPNE3, DOLPP1, CNTNAP3B, MTSS2, GNAO1, TMEM70, ATP8A2,
PTGR3, NALCN, LARS2, SRP19, CNTNAP3, STX3, PRKAA1, ZNF469, SLC43A3, MSI2, MSI1, KHDRBS2, NAPB, SLC25A3, SEC24B, GNAT1, GNAT3, SIRT3, SIRT2, SFXN3, RAB3A, GCSH, ATP1B2, DLAT, EML1,
GRIA1, SNTB1, CCDC85B, SULT1A2, GNAT2, DCUN1D5, DCTD, NT5C2, FMN1, OR12D2, PSIP1, PHF24, VAMP2, DOCK4, CIRBP, PCDHGA12, TOP2B, SGCG, ATP6V1A, IDH3B, IDH3G, ATP6V1D, TXNDC12, CHADL, PCDHGA11,
IL23R, RRM2B, DNM3, DNM1, ACAD9, GTF2IRD2B, TRAF3, EFR3B, RAP1GDS1, ELMOD2, ATP6V1H, EMC3, EMC2, FBXL17, FAM169A, DIXDC1, UQCRFS1, CLCN6, TTC3, GRIN2C, CRBN, RIDA, SYNGR1, MPP2, NCEH1,
CENPL, SEPTIN4, NDUFB9, NDUFB8, NDUFB6, SH3GL2, LYPLA1, RP1L1, TPPP, TSFM, ARL2, SDCBP2, TRAPPC8, PRPF40B, MAIP1, SAG, SHROOM3, CADPS2, RAB3B, GATD1, SLC25A6, SLC25A4, TPCN1, SLC4A8, ALDH5A1,
BLTP3B, TPP2, ZYG11B, VAT1L, MAPT, HK2, RAB3D, GFAP, EIF1B, RAB5A, RAB5B, ADSS1, CLVS1, PCDHGA2, PCDHGA3, PCDHGA7, PCMTD2, SRGAP2, COMMD9, ATP6V1G2, SPATA2L, PCBP4, TACO1, VWA5A, TAMM41,
ATP4A, CHI3L1, NDUFV1, ATP6V1G1, SNX31, OPA3, GDPGP1, CEND1, DYNC1I1, MPHOSPH9, ARHGAP44, SPRYD4, SRCIN1, RAB6B, AHNAK2, SNU13, ENO1, ALDOC, ALDOA, B3GAT3, MYO5C, SNAP91, RALBP1, SYT1, SYT2,
SYT5, IKBIP, RTN1, SLC25A36, KRT83, USP12, KRT81, SLC35E2B, KLC4, ADD2, GTF2IRD2, SLC2A1, GRIA4, HIGD2A, POTEM, SLC25A31, MYO19, CKMT2, CKMT1A, CKMT1B, BCL2L13, GOT2, IDI1, KRT86, NEURL4,
TBC1D13, POLR3B, PPM1A, KDM4A, POLR3H, AP3B2, FYTTD1, GDF5, PFKP, BCL2L1, PCLO, GARS1, RHOT2, PCSK1N, CLTCL1, CTBP2, CTBP1, POLD2, KIF7, CPA5, SLC32A1, ATP5PB, SARM1, CAMK2G, HSD17B2,
ARHGAP12, ATP6V1E2, UBL7, AP5M1, DDTL, ABHD10, CAMK2B, MTFR1L, ATP6V1E1, CAMK2A, CA2, MYO5B, ADD1, MAPK6, CENPE, DIRAS2, ATP6V1C1, SCRN3, SH3BGRL, SULT1A1, QSOX2, GOT1, NDUFB7, INA, ODAD3,
BHLHE22, C1orf226, HDHD2, CROCC, YPEL5, HES7, MPRIP, PACSIN2, VPS13B, NSF, SLC25A12, RELN, CPNE8, WDR7, IDH3A, CLTB, EMC1, ACO2, NT5C, LDHA, HDAC2, U2AF1, ATP6V1B1, KLHL41, GSK3B,
N4BP2L2, NLRX1, NOVA2, TIGD5, EPHX2, PKM, POLR2F, SLC25A5, HINT2, RWDD2A, EGLN1, KRT85, CAP2, GID8, HNRNPA3, PGAM1, GRIN3B, MRPS17, SPTBN5, RAB5C, PTPN11, SH3TC2, IPO7, MAP2K7, TIGD1,
TRA2A, PLCD4, CHCHD2, QTRT2, WDTC1, SNX29, PTGS1, NAPG, CAND1, BRCA1, SIPA1L3, NDUFA7, UQCRC1, SPMAP2, PFDN6, ST8SIA6, ECSIT, ACADSB, SRGAP1, PIP4P1, DNAJB2, TMOD2, ATPAF2, DARS1, CYC1,
PRKCG, AGO2, MTUS2, GHDC, ATG2B, CRMP1, PPA1, PGK1, NIPSNAP1, CFAP57, PPIH, LZIC, DTD1, ATP2B3, WFIKKN1, DUSP23, FTO, ALDOB, REST, MYO7A, DPYSL2, H1-10, RCOR3, PNPLA8, MIX23,
WDR20, TMX1, ATP6V0A2, OXA1L, PDE6D, DNAJC11, PFKL, VAMP3, VMO1, KDM5C, PPM1B, UCHL5, DST, ATP2B1, CNTFR, TUBB6, TAS2R60, VDAC2, ERC2, TKT, GPHN, NDUFA13, RASAL2, ATP1A3, TXNL1,
IFIT3, RAB3C, OARD1, PSMD3, COG5, ATP5IF1, CNTNAP2, MAPRE3, VPS16, ZNG1E, HRAS, KIF5A, VPS18, PIH1D1, ATP1B3, ALDH4A1, NEFM, FAM161A, SAP18, PDXP, BSN, GLO1, MDGA1, CDC50A, PGM2,
SNRNP35, SLC1A4, OTUD7B, RPL3L, PSMD8, PKP4, HKDC1, MAPK4, CACNA1I, NUDT3, APIP, ENO3, CUTC, PPFIA2, HDAC5, RABEPK, PPP2R5D, ZNF30, KIF21A, CLTC, PNMA6A, POP7, NDUFA9, GTPBP1, FAM184B,
PDE12, OR1M1, JMJD7, DNAJC16, ATAD1, PANK4, PRKCA, SEPTIN8, NDUFA10, C22orf46P, BNIP1, KIF21B, BBOF1, ENO2, SWT1, SRSF8, ATP6V1B2, CNDP2, DHRS1, TMEM126A, LYN, NDUFS4, PGAM4, ABLIM3, MYO5A,
KLC1, RAB9A, YWHAG, USP10, SDHA, AGO1, UQCRQ, PNMA6B, CPNE4, XPOT, MAPK1, ENOPH1, FUS, ATP6V1F, PYCR2, ABHD11, TANC1, GAPDH, HGH1, CNTN2, AUH, C12orf57, NDUFV2, CASKIN1, RTN3,
PDZD8, NCK2, PDZD11, WBP2, NDUFS5, CYCS, DMXL2, TIMM13, HK1, AMPD2, CDS2, GPI, MIMS2, GNA12, SHBG, PDHX, TUBB1, NDUFC2, MATR3, FABP5, PHPT1, CADPS, GET1, LUC7L, GPD1,
NUCB1, PTPN13, FAM162A, WNK2, CPNE5, CAMK2D, DNAH10, PPP2R5B, DAAM1, WDR77, RAP2A, NFU1, ATP2B2, SCAI, CPNE9, MDH1, HDGFL3, NEIL2, CPNE7, RBSN, MTA1, HAND2, PFDN2, ANKMY2, DGKE,
PI4KA, PYGL, KIF1A, VDAC1, INPP5F, TMEM14C, RDH14, FCSK, FBXO22, SDR39U1, PABPC5, RAB6C, HK3, GDAP1, SPTBN2, KALRN, RLF, SCAMP1, LIN7C, COPS7B, TMX4, ACSL4, PXMP2, TUBB3, PARP2,
CHMP2A, RAB18, NAE1, TIMM44, CCDC61, BCHE, CPNE2, TAGLN3, FAM50B, RDH12, CROT, PHACTR3, PER2, PRDX4, SLC25A13, NOS1, BSG, P3H2, KRT78, TPRG1L, ADO, CDT1, NEDD4, PTP4A1, NDUFB3,
SERAC1, NUDT16L1, HSPA13, TRAPPC10, TPMT, FUNDC2, BBS5, RTN4, C1orf87, LIN7B, HEATR5A, LOC650157, TBC1D2, ADCYAP1R1, PPP3CA, MAN2A2, AKR1E2, CISD1, CELF1, SLC66A2, DLG3, NDUFS3, FAHD1, ATP1A2, PYROXD1,
MICAL3, PURG, TMEM94, MRPL4, TBCA, RB1CC1, ARFGEF3, MCFD2, KRT79, SORCS2, TMX2, ZSCAN18, EPHA2, TOLLIP, PFKFB2, RAB3GAP1, NBEA, SLC33A1, BZW2, STRIP2, CLIP2, SYNM, SHMT2, NIT2, NEBL,
HACE1, TTC7B, AP3M2, KIF1B, NRXN2, CRYL1, PEF1, PRDX1, SNX12, ACSL3, VKORC1L1, POLD1, MRPS33, SRSF9, NCDN, HPCAL4, MPC2, RDH11, AGAP1, EIF1, HERC2, EFCC1, CSNK2B, DNAJB3P, ECHS1,
DIRAS1, GNG10, RYBP, TMCC2, RING1, MIEN1, COL5A2, RAB25, LANCL3, ZNF687, RIC8A, ATAD3C, TMEM64, EMC8, SNX3, ALKBH4, YWHAH, ISCA2, MAT2B, PGAM5, ATP6V0A1, GNAL, PSPH, SRSF6, PIN1,
KIAA1671, TUBB, RO60, CCDC91, CNNM3, PLA1A, GDI1, UBXN11, TRAPPC1, CS, CBX7, UBE3B, AP2B1, VAMP1, CISD2, GTF2A1, TFAP2E, AGBL5

Low expression (671):
AP3M1, FAT4, RPL4, RPL6, METTL13, SRPK2, MAP3K4, TLN1, GART, RPL17, MCMBP, UTP18, RPL7, DNAH8, HARS1, RANBP2, SUPT16H, HNRNPUL1, STOML3, LAS1L, PCYT2, GPRASP2, TBL3, ERCC2, CARD19,
RPS2, SAFB2, HMCES, MYADM, COPZ1, SH3GLB1, RPS9, RPL21, NUDT19, GOLGA6L1, PELP1, LEMD3, RTP1, RPS4X, RAD50, SLC39A14, SKIC2, COQ5, SCYL1, NMNAT1, PA2G4, MGMT, RIOX1, DNAH5, NOC2L,
CNTN6, EIF3C, NEK9, ACBD6, LOC645202, MTMR12, ORC2, TOR1AIP1, TPR, HVCN1, FAN1, FAAH2, ARHGAP18, ARHGAP17, POTEF, CEACAM18, C11orf68, POTEE, ACTB, TFAM, PPM1G, PARP4, RCC1, NUP133, EIF3A,
FLNA, EIF3E, TNIK, ANXA2, SYNE2, SYNE1, ANXA7, FHL3, GCN1, PLBD2, HDHD5, PRKAR1B, SEH1L, EIF3CL, NSUN2, METAP1, RBMXL1, PAFAH2, NOP16, METTL26, EIF3J, POM121, ASB17, CARS1, DNAJC2,
GOLGA6L6, TSPAN14, TERT, ACTN1, BUD23, KIF13B, AKAP17A, TPD52L2, WDR18, TMF1, AHNAK, LARS1, MCM7, PDS5B, MCM5, MCM2, SPCS1, AIF1, SPCS2, OSBP, TRAFD1, SMPD1, ATG2A, COQ8A, HMGCLL1,
RCOR1, SEC23IP, USP8, CD99, IGF2R, MTDH, FUCA1, ADISSP, DDI1, CLINT1, DDX42, MPHOSPH8, LOC100509457, DCAF1, SAFB, UFD1, PCNT, ITGA6, LOC100132202, ACTBL2, FAM194C, NAA50, RPL10, RPL7A, SUPT5H,
USP15, SYNGR2, CAD, RPS18, ASCC1, ASCC3, WDR59, SREBF2, CARHSP1, SPNS1, GIGYF2, TEX10, EIF4A1, WDR33, STIM1, GAPVD1, NT5DC1, UBA6, SMARCC1, PPP4R3A, SOS1, KLHL36, SREK1, VRK1, PAN2,
RALGAPA2, RPS14, PDPR, SOS2, ZRANB2, RPL13A, MYLK2, MCCC1, APOBEC3C, NADSYN1, RPL13, MVP, EIF2D, TTC38, TM4SF20, PPP1R9B, MCM4, STX4, COPB2, PSME3, OTUD6B, RBPJ, NHP2, ESYT2, CWC27,
DNAAF19, COPA, SYMPK, STAT6, GALNS, CHKB, F11R, OSBPL8, IQGAP1, ACTG1, CDC37, LDLRAD2, FOXJ3, VAMP4, GDAP2, RIF1, RPL11, DTX4, NASP, GIT2, STRIP1, MRPL54, CAPN2, EIF3B, EIF3G,
EIF3D, MYO18A, DNAH1, DDX21, RPL10L, MYLK4, RAB41, VKORC1, UBA2, PIGK, DYM, MAP1S, IST1, HCFC2, HOOK3, NAPRT, RPL18, RRAGC, PLXNB3, RGPD3, PPIAL4G, RNPEP, SEPTIN9, NUP93, HAUS6,
ABCF1, MDN1, PARN, APOBEC3F, ELOA, FMNL3, HAT1, NUP214, EEF2, CRYBG2, ABCA3, SFPQ, HEXA, COQ9, ACTA1, GTF2H4, DPYD, PIBF1, TMED5, NXF1, NUP155, MIPEP, SLK, IRF3, RPS4Y1,
ARAF, NOL4, DBN1, PDCD11, RAB8A, CDIPT, DTYMK, NFKB2, NUMA1, TMEM192, SYNE3, NUP37, CNOT12, EIF2B2, SMYD3, CZIB, ECHDC2, MAPK9, TMEM230, BRAT1, RRP1, MICU1, TLE4, GMDS, COQ7,
PTPN9, COPB1, ANXA8L1, ANXA8, PSMD5, FBXL3, EIF3K, PPP1R12A, MCM3, GLRX3, ETF1, RPS3, DUSP19, WDR3, TRIP12, DDX59, ZC3H12D, STOM, POTEI, GTPBP6, CCDC9, TXLNA, ALG8, EIF5B, GOLPH3,
TMA16, USP47, EIF4A3, MAD2L1BP, RPL10A, G6PD, TBK1, PAPOLA, CFAP96, FAM20B, POLR2B, SUPV3L1, RELA, SH3GLB2, BCLAF1, EDC4, PPP1R13B, PRKCD, MYL9, UTP6, NUP160, ORC5, PML, HSPA14, TAF4B,
UPF2, ING5, GPX1, HSD17B7, PITPNB, SNRPD3, NLRP2, ACAT2, BTN3A2, GCM2, SNX1, MIER1, HEATR1, MED17, ADK, RAB32, RPS3A, ZNF622, RGPD2, RGPD1, UNG, ACAP2, WASF2, SLC22A25, GSR,
CTSH, RFT1, CNOT7, NUP98, VPS13C, SRRM2, TTC27, LMBRD1, FLOT1, RFPL4A, GBP2, RPL12, SCAMP2, RPP40, RPL30, MRE11, RAB27A, HEATR6, ACTG2, ACTA2, IFI16, BRIX1, ITPA, ATG3, CYP20A1,
RGPD6, RGPD5, YTHDC1, BCL2, RBM14, RGPD4, MYL12A, EXOC6, DHX29, POLR1G, MYL12B, TMEM43, CDK2, MYBBP1A, RMP64, MAPRE1, WASHC2C, SLC27A3, BRDT, RGPD8, SLC66A3, MYL6B, STK24, MTREX, MYO9B,
WASHC2A, PMPCA, ZYX, ACTC1, PNO1, EIF4A2, SPAG9, PPP6R1, TPP1, SF3B2, PYM1, KDM5A, SETX, ATAD5, GNS, PTPN1, UBA7, KPNB1, IFITM2, KIAA1328, SCAMP3, EIF3H, STAMBP, ANAPC1, GGH,
UIMC1, FAS, BABAM2, UTP15, NOL11, RASSF4, CNTRL, PDK3, HMGN2, RPL5, LOC391722, SND1, CRLF3, CNOT11, SLC30A6, OXSR1, SRP68, PRKAB1, UTRN, WIZ, CCDC124, CPSF3, AVEN, RNF185, EIF5A,
TMED9, SGK3, NKTR, SART3, NEDD1, LMAN2, OTULIN, MZT2B, BCAT2, STING1, CAPZB, XRCC1, MED23, METTL1, HMCN1, KCTD12, GSPT1, GOSR1, DDX23, RPAP3, MYH6, M6PR, STK10, TGOLN2, GPX2,
INPPL1, MRPL52, SMC1B, HMGN5, EFHD1, AKT1S1, CD2AP, TRADD, ELOVL1, ANKLE2, ACAA2, PDCD4, GCC1, AHSG, PALM2AKAP2, IK, RRP12, NMT2, SMC2, GALK2, EPPK1, GSDMA, DHX38, EFL1, MX1,
FADD, TNNC2, GSPT2, DDX47, LTBP1, NOL7, TRIP11, NOP2, VASP, ZNF830, FAM184A, PUM2, PDCL3, TEX36, IFITM1, SNAP23, CAPRIN1, NUP107, SPTY2D1, PPM1F, SNX18, DNTTIP2, UBE2I, SMARCA5, EIF4G2,
DHX36, STBD1, ZFHX4, ZNF417, TPM4, ANKRD7, PDAP1, SLC75A1, TRIM47, TRPC1, ABCC10, SRBD1, TRMT1, UBE2V1, WDR46, SF3B4, HNRNPA0, GUSB, DDX20, MRPL14, EIF4G1, PRPS1L1, CDK3, PAEP, RBMX,
POLR2M, USP34, GEMIN5, APOBEC3D, BET1, PES1, FES, VAMP7, H3-5, MMS19, TLE1, LSG1, CEBPZ, PHKG2, LASP1, RBM19, SUN2, SEC14L4, MEX3C, PIK3AP1, GLA, SMC4, GGA1, CSNK1A1L, DENND4C,
PAPOLG, NELFB, ATL3, SMARCE1, LYZ, DDX27, FOXD4, RP2, MAVS, DNTTIP1, SELENOS, PMM2, DNAH7, SCPEP1, CAST, ALK, BOP1, RAB7A, RAN, ARHGAP1, ETNK1, PDE4D, SEC31A, GPAA1, ANKRD13A,
SETDB1, DNAJC17, CAPNS1, SDHC, RPL3, MAD2L1, PPIB, ANAPC2, ZNF366, EXOSC5, CDC5L, STRADA, AGPS, EZR, ARL8B, SAE1, SNX2, TPM3, MAN2A1, RPL37A, ACADS, ITPR1, WDR5, PCM1, ITPR3,
PDCD6, DHX40, TRIM21, RBM15, ATXN3, AGA, FLG, USP13, SLC25A19, UBE2G1, ATAD2, MYH7, SMN1, ZGPAT, YBX1, MAPK13, VAMP5, SETD1A, TIMM17B, STX17, FAM120A2P
